Organism: Homo sapiens
Source: miEAA, miRTarBase mature

microRNAs (5):
- hsa-miR-320a-3p
- hsa-miR-92a-3p
- hsa-let-7b-5p
- hsa-miR-24-3p
- hsa-miR-16-5p

microRNA set: TUBGCP2
